# nucleotide biosynthetic process

Organism: Macaca mulatta
Source: Gene Ontology annotations
Aspect: biological process
Evidence codes: IEA electronic annotation

The chemical reactions and pathways resulting in the formation of nucleotides, any nucleoside that is esterified with (ortho)phosphate or an oligophosphate at any hydroxyl group on the glycose moiety; may be mono-, di- or triphosphate; this definition includes cyclic-nucleotides (nucleoside cyclic phosphates).

Genes annotated directly: involved in, IEA (10):
NME1 NME2 NMNAT1 NMNAT2 NMNAT3 PRPS1 PRPS1L1 PRPS2 PRPSAP1 PRPSAP2

Further genes annotated to more specific terms (140):
NAMPT, ATP5F1D, A0A5F7ZJD3, LOC699117, AK4, ADCY5, NUDT2, ATP5MC3, CMPK2, UCKL1, NME7, ATP6, ADCY7, GUCY1B1, DUT, RFK, ALDOA, PAICS, ADCY3, F6ZYK2, F7GMK9, AK2, SHMT1, FLAD1, IMPDH2,
NPR2, KYNU, NME4, ATP5MC1, NME9, CTPS1, IMPDH1, HAAO, ADSL, ADSS2, ATP5F1E, ATP5F1B, RRM2B, GARS1, A0A5F7ZRZ3, ATP5PF, ADCY8, TYMS, SLC25A13, MIMS2, GUCY1A1, AMPD3, ATP5PD, DECR2, HP,
ADCY2, STOML2, AK3, ADCY10, NADSYN1, KMO, ADCY6, GMPS, DGUOK, NPPC, TGFB1, UPP1, NME5, A0A5F7ZE21, A0A5F7ZTZ8, ATP5MC2, HPRT1, LOC706691, ATP5MG, AMPD1, DONSON, COX11, ASPDH, GUCY2F, ADSS1,
ATP5F1A, ADCY9, DCK, ADCY1, DTYMK, CDA, NAPRT, ATP5PB, ATP5ME, UCK1, CAD, PRTFDC1, OAS1, F7H566, PNP, MTHFD1, PPAT, PAPSS1, RRM2, NADK, QPRT, GUCY2C, DCTD, TK2, LOC707476,
KARS1, NME3, NPPA, PFAS, ATP8, SLC4A7, LOC719662, NPR1, UCK2, GUCY1A2, PAPSS2, RRM1, GUCY2D, ADCY4, AFMID, ATP5F1C, DHODH, A0A1D5QMD2, NME6, AK9, UMPS, ATIC, ADK, GART, NMRK2,
CMPK1, CDADC1, APRT, AMPD2, LOC698764, NPPB, A0A5F8AJS7, TK1, ADA, AK1, A0A5F7ZFW5, CTPS2, GUK1, A0A5F8A4Z4, F7ALL9

Identifier: GO:0009165
Synonyms: nucleotide anabolism; nucleotide biosynthesis; nucleotide formation; nucleotide synthesis
Parent terms: is a nucleotide metabolic process; is a nucleoside phosphate biosynthetic process
Child terms with annotated genes: purine nucleotide biosynthetic process (118); pyrimidine nucleotide biosynthetic process (34); cyclic nucleotide biosynthetic process (22); ribonucleotide biosynthetic process (106); 2'-deoxyribonucleotide biosynthetic process (16); diadenosine polyphosphate biosynthetic process (2); pyridine nucleotide biosynthetic process (16); nucleotide salvage (28); flavin adenine dinucleotide biosynthetic process (1)
